Set: Human rhinovirus A9 2A
Species: Homo sapiens
Database: Enrichr library Virus-Host PPI P-HIPSTer 2020
Set type: human proteins that interact, or are predicted to interact, with a virus or viral protein
Resource: http://phipster.org/

Genes (12):
YWHAH, YWHAG, GRB2, STAT1, SRC, STAT3, YWHAB, ARHGEF4, SFN, YWHAZ, YWHAQ, YWHAE
